Organism: Mus musculus
Source: miEAA, miRWalk GO mature

microRNAs (10):
mmu-miR-34b-5p, mmu-miR-149-5p, mmu-miR-26a-5p, mmu-miR-324-3p, mmu-miR-425-5p, mmu-miR-223-3p, mmu-miR-7b-5p, mmu-miR-541-5p, mmu-miR-9-5p, mmu-miR-15a-5p

microRNA set: GO0051279 regulation of release of sequestered calcium ion into cytosol
